Organism: Homo sapiens
Source: DISEASES (Jensen lab), experiments channel; confidence from 1 to 5

Genes annotated directly (2):
- STAT4 (signal transducer and activator of transcription 4): confidence 1, TIGA
- STAT1 (signal transducer and activator of transcription 1): confidence 1, TIGA

Term: bacterial sepsis
A bacterial infectious disease has material basis in Bacteria.
Identifier: DOID:0040085
Parent terms: is a bacterial infectious disease; is a Sepsis
